negative regulation of T-helper 17 type immune response
Bos taurus, Gene Ontology annotations

Any process that stops, prevents or reduces the frequency, rate or extent of T-helper 17 type immune response.

Identifier: GO:2000317
Synonyms: negative regulation of Th17 immune response
Parent terms: is a negative regulation of adaptive immune response based on somatic recombination of immune receptors built from immunoglobulin superfamily domains; is a regulation of T-helper 17 type immune response
Regulates: negatively regulates T-helper 17 type immune response
Child terms with annotated genes: negative regulation of T-helper 17 cell differentiation (10)
Aspect: biological process
Evidence codes: IEA electronic annotation

Genes annotated directly (2):
- SMAD7 (SMAD family member 7): involved in, IEA
- IL27RA (interleukin 27 receptor subunit alpha): involved in, IEA

Further genes annotated to more specific terms (9):
- JAK3 (Janus kinase 3)
- ZC3H12A (zinc finger CCCH-type containing 12A)
- RC3H2 (ring finger and CCCH-type domains 2)
- FOXP3 (forkhead box P3)
- TBX21 (T-box transcription factor 21)
- LOXL3 (lysyl oxidase like 3)
- RC3H1 (ring finger and CCCH-type domains 1)
- ASCL2 (achaete-scute family bHLH transcription factor 2)
- CD69 (CD69 molecule)
